# GAGACCU

Organism: Homo sapiens
Source: miEAA, miRBase Seed family mature

microRNAs (1):
hsa-miR-769-5p
